Gene set: MIC60
Species: Saccharomyces cerevisiae
Database: YeastEnrichr library PPI Hubs BioGRID 2018
Set type: interaction partners of the named gene

Genes (246):
AAC1, AAC3, ABF2, ACH1, ACO1, ACP1, ACT1, ADY2, AI1, AI2, AI3, AI4, AI5_ALPHA, AIM19, AIM24, AIM36, AIM39, AIM46, ALD4, ALD5, ARG5, ATG44, ATP1, ATP14, ATP15,
ATP16, ATP17, ATP18, ATP19, ATP2, ATP3, ATP4, ATP5, ATP7, BI2, BI3, BI4, CAN1, CAT2, CBP3, CBP4, CBP6, CCP1, CCR4, CDC42, CIR2, CIT1, CIT2, CIT3, COA1,
COB, COR1, COX1, COX12, COX13, COX14, COX15, COX17, COX2, COX20, COX26, COX4, COX5A, COX5B, COX6, COX7, COX8, COX9, CPP1, CPR3, CQD2, CRC1, CYC1, CYC7, CYT1,
CYT2, DHH1, DIC1, DLD1, DPC7, ECM10, ETR1, FAA1, FIN1, FIS1, FMP10, FMP16, FMP33, FMP52, FOX2, FRT1, FSF1, GCV3, GFD2, GGC1, GTT1, GUT2, HEM15, HFD1, HSP10,
HSP60, IDH1, IDH2, ILV2, ILV3, ILV5, ILV6, INA17, INH1, IRC5, IRE1, ISD11, KAR2, KGD1, KGD2, KGD4, LAT1, LEU4, LPD1, LSC1, LSC2, LSP1, LYS12, MAE1, MAM33,
MCR1, MDH1, MDJ1, MEI5, MGM101, MGR1, MGR2, MIA40, MIC10, MIC12, MIC19, MIC26, MIC27, MIC60, MIR1, MLO127, MMF1, MNP1, MPC1, MPC2, MPC3, MPM1, MRA1, MRP20, MRPL13,
MRPL3, MRPL33, MRX3, MSS51, NAB2, NAT2, NDE1, NDE2, NDI1, NFS1, NPL4, NUC1, OAC1, ODC1, ODC2, OM14, OM45, PAM17, PAT1, PDA1, PDB1, PDH1, PDX1, PET100, PET9,
PHB1, PHB2, PIL1, PMA1, PMA2, POR1, PRX1, QCR10, QCR2, QCR6, QCR7, QCR8, RCF1, RCF2, RCF3, RCI37, RDH54, RIM1, RIP1, SAM35, SAM50, SBP1, SCO2, SDH1, SDH2,
SDH3, SDH4, SDH9, SFC1, SHM1, SHY1, SMC4, SOD2, SPG1, SSA1, SSA2, SSA4, SSC1, TDH1, TDH2, TDH3, TEF1, TEF2, TES1, TIM10, TIM11, TIM21, TIM23, TIM50, TIM9,
TMA7, TMH11, TOM20, TOM22, TOM40, TOM5, TOM6, TOM7, TOM70, TPT1, TRX3, UBI4, URB1, VPS1, YHB1, YHM2, YMC1, YME1, YNL208W, YTA12, ZEO1
